Relations of Homo sapiens PSMB1 in MSigDB transcription factor motif sets, through Pathway Commons

PSMB1 has its expression controlled by ELK1; GABPA; GABPB2; MAFG; NFE2L1; SMAD1.